Organism: Homo sapiens
Source: Harmonizome dataset HuGE Navigator Gene-Phenotype Associations
Set type: phenotype
Association: gene-phenotype associations by automated GWAS curation
Measurement: genetic association by text-mining

Genes (300):
TNFAIP3 AMPD1 MSH3 CAV2 PTGDR PDE4D CYP11B2 PON2 F13B CD14 CAV1 SPINK1 MRAS TCN2 ELN GSTM1 IRAK2 AGT IL4 SOD2 RGS2 WWTR1 FGB BHMT2 IFNGR2
GPR132 CDKAL1 NOS1AP ALOX5 ADIPOQ CCN2 FABP2 PAX6 ICAM1 GRK4 NR1H2 NUMB CFH F5 PLAT PON1 ABCA4 VDR APCS LTB MTHFR S1PR2 SOCS1 AMPD2 HLA-C
TCF7L2 MYO7A IL32 IGFBP3 CLEC16A HHEX C3 PTPN1 SERPINA1 NR3C1 GC NFE2L2 CTSB ALOX12 NCF1 IGFBP2 IL13 INSR IL1A ABCA1 HLA-DPB1 KCNK1 SCNN1G IGF2-AS COL4A1
PRSS1 NFKBIA SELP IL1B MTRR NFKBIB APOA4 PRKAB2 ATG9B CIMT IKBKG NFKBIE LDLR IGF2BP2 IFNG OLR1 AKT1 GNB3 SLC30A8 ABCC1 CD36 SOD3 PLTP FTO SREBF1
NR1H4 CCL11 FOXO1 UCP3 TLR9 BRAF NFKB1 LRP5 PPARG SERPINE1 RGS9 ESR2 ADH1C CD40LG RYR3 TNFSF11 VKORC1 CHUK LPL MASP2 AHSG VEGFB SLC2A4 TLR2 PRKAB1
BMP4 KCNK2 SLC20A2 PPARA GCK LRP1 SELE BMP2 ESR1 EDN1 ERCC6 CTH OLFML2B HLA-B LTA BHMT ACE SCNN1A GCG CDKN2B ABCG1 APOA2 FGA IGF1 IL1RN
MGP TNFRSF11B ABCA3 CACNA1H EPHX2 MS4A2 PLA2G7 S1PR1 KL IRAK1 IL1R1 IGFBP1 ALOX5AP CBS BMP7 MME APOA5 ADORA2A FEM1A APOA1 ABCC6 MRPL10 SCARB1 CD40 CASR
ADAMTS9 MAP4K4 FGG PRKAG3 SPP1 SREBF2 SORCS1 KCNJ11 IFNGR1 GNAS SLC2A1 ADRB2 MMP3 NFKB2 IL5 APOC2 HMGCR TLR4 MSRB1 ALOX15 C2 VWF CDKN2A CTLA4 FBLN5
CCL5 ADORA2B NPPA TNFRSF1A PON3 CYP24A1 HMCN1 PPARD CALU HNF4A EFEMP1 COL4A2 AGTR2 TCN1 GPX1 CAPN5 GPR35 APOB F13A1 ADIPOR1 WWOX F2 VEGFA WRN PTGS2
CCL2 PRKAG2 REG1A PLEKHA1 GSTP1 SELENOS PTGS1 PRKAA1 HLA-DRB1 MTR TPO ALDH2 CETP CYP2E1 IGF2 C5 SORT1 APOE LIPG TLR7 CYP1A1 PPARGC1A SCAP CTRC ACTA1
HLA-A FEM1B DMPK UCP1 TBC1D4 RETN IL10 CEL NR4A2 PHACTR1 UCP2 PDYN NOS3 ADH1B AGTR1 LMNA SCNN1B HTRA1 CRP CCR5 LIPC RGS9BP INSIG2 VCAM1 LCAT
TNFRSF8 PRKAG1 AGER HLA-DQB1 F12 APOC3 LPA PCSK9 HLA-DQA1 CXCL8 PRKAA2 CANT1 CYP27B1 ABO ENPP1 TNF ABCG4 IL6 CAPN10 HRAS THBD GSTT1 ID3 ARMS2 IL1R2

Gene list: Calcinosis
A calcium metabolism disease that is the result of the formation of calcium deposits in any soft tissue. (Human Disease Ontology, DOID_182)
